# Dysthymic Disorder

Organism: Homo sapiens
Source: DisGeNET, curated associations
Class: Mental or Behavioral Dysfunction

Associated genes (6):
- CRH (corticotropin releasing hormone): score 0.31; PSYGENET; 1 papers
- GAP43 (growth associated protein 43): score 0.31; PSYGENET; 1 papers
- IL1RN (interleukin 1 receptor antagonist): score 0.31; PSYGENET; 1 papers
- MAOA (monoamine oxidase A): score 0.31; PSYGENET; 1 papers
- SLC6A4 (solute carrier family 6 member 4): score 0.31; PSYGENET; 1 papers
- NTRK2 (neurotrophic receptor tyrosine kinase 2): score 0.30; PSYGENET; 1 papers

UMLS: C0013415
